Organism: Homo sapiens
Source: DSigDB
Evidence: approved drug, ChEMBL activity

Targets (1):
- NFE2L2 (NFE2 like bZIP transcription factor 2): Potency 21131.7 nM; Potency 17228.9 nM

Compound: nitrofurazone
